Organism: Homo sapiens
Source: miEAA, GO Annotations indirect mature

microRNAs (1):
- hsa-miR-484

microRNA set: glomerular mesangial cell development (GO:0072144)
